response to stress
Rattus norvegicus, Gene Ontology annotations

Any process that results in a change in state or activity of a cell or an organism (in terms of movement, secretion, enzyme production, gene expression, etc.) as a result of a disturbance in organismal or cellular homeostasis, usually, but not necessarily, exogenous (e.g. temperature, humidity, ionizing radiation).

Identifier: GO:0006950
Parent terms: is a response to stimulus
Child terms with annotated genes: response to hypoxia (503); response to ischemia (108); muscle hypertrophy in response to stress (22); defense response (1278); response to osmotic stress (110); response to oxidative stress (519); response to sterol depletion (15); response to heat (106); response to cold (54); response to water deprivation (6); response to wounding (465); response to herbicide (16); negative regulation of translational initiation in response to stress (4); positive regulation of translational initiation in response to stress (3); cellular response to stress (1798); multicellular organismal response to stress (150); response to anoxia (8); response to fluid shear stress (49); response to immobilization stress (61); response to topologically incorrect protein (113); response to starvation (292); response to nitrosative stress (8); response to hydrostatic pressure (11); response to hyperoxia (58); response to caloric restriction (22); stress response to metal ion (14); stress response to acid chemical (4)
Aspect: biological process
Further genes annotated only to more specific terms: 3535
Evidence codes: IBA biological aspect of ancestor; IEA electronic annotation; IEP expression pattern; ISO sequence orthology; ISS sequence or structural similarity

Genes annotated directly (8):
- Erbb4 (erb-b2 receptor tyrosine kinase 4): involved in, IEP PMID:34189720
- Gad2 (glutamate decarboxylase 2): involved in, IEP PMID:34189720
- Gdpgp1 (GDP-D-glucose phosphorylase 1): involved in, IBA; IEA; ISO
- Il6 (interleukin 6): involved in, IEP PMID:29458194
- Mchr1 (melanin-concentrating hormone receptor 1): involved in, ISS; IEA; ISO
- Nfkbia (NFKB inhibitor alpha): involved in, IEP PMID:29458194
- Nrg1 (neuregulin 1): involved in, IEP PMID:34189720
- Ntsr1 (neurotensin receptor 1): involved in, IEP PMID:24831231

Genes annotated directly: acts upstream of or within, ISO (17):
Abcc9 Alk Atp1a3 Comt Dipk1c Fancb Garem2 Gkn2 Hspa12a Kcnj11 Kcnj8 Lcn10 Pianp Ppp3cb Rcan1 Rcan2 Selenow

Genes annotated directly: involved in, IEA (56):
AABR07001519.1, Ager, Alox5, Apoa4, Apod, Arg1, Bcl2l1, Col7a1, Crh, Csf1r, Cul3, Cyp11a1, Cyp11b1, Cyp11b2, Cyp11b2l1, Cyp11b3, Dnaja3, Eif2ak1, Epha2, Epo, F3, F7, Fga, Ggt5, Hdac6,
Hsph1, Hyou1, Ifnb1, Ifne, Ifnk, Ikbke, Kit, Map2k7, Mlh1, Mutyh, Nudt15, P2rx4, Pdgfra, Pink1, Ppara, Ppard, Pparg, Prkcd, Rasa3, Rest, Tigar, Tmeff2, Trpv1, Trpv4, Ubd,
Ubxn6, Ucn, Ucn2, Ucn3, Wipi2, Yars1
